Organism: Homo sapiens
Source: ChEA3 tissue library, brain
Content: genes co-expressed with the factor in samples of this tissue

Co-expressed genes (300):
RP11-336N8.1, AC090960.1, OR4A47, RP11-1267H10.3, PRELID1P2, PSG10P, CTD-2566J3.2, ZNF780A, RP4-736I12.1, DCLRE1C, MTCO3P17, ETNK1, MT4, MOCOS, ANKRD10, LDHAL6CP, TAS2R38, HTRA4, UBA6, PGM5P4, MTND3P17, RDH16, ARID1B, MYOM3, RP11-526A4.1,
MMS22L, PATE4, RP11-286N22.8, C3orf70, NHSL1, HAT1, H3-3B, PPP1R1AP1, CTCFL, MTND4LP17, AC011816.1, RP11-153M7.3, TCF12, TMEM33, SLC22A25, PARP15, HTN1, ANKLE1, ACSM2A, MTPAP, FMO5, SLC10A4, ZNF286A, SLFN12L, OR1K1,
ANKRD20A19P, DELEC1, INTS6, SRSF6, CTD-2554C21.2, OLA1P3, MAPK1IP1L, EIF4E, GUSBP2, TNFRSF9, TPH2, CSNK1A1, SRSF3, TEX35, AP002962.1, ARL13A, RP1-76C18.1, RP11-448K10.1, RP3-363L9.1, SETD2, CASP14, DDX5, NXNL2, NUP43, GALR1,
AKAP13, F2RL3, CYSLTR1, RP11-572P18.1, ZGRF1, AL365202.1, KLKP1, CHP2, AGO1, PDE6A, BMS1P1, ARHGAP15, RP11-116B19.2, DYNAP, POTEC, TOP2A, DMTF1, GADL1, SLX4IP, ASB4, FANCM, THRAP3, NUP160, SNRPGP10, CKAP2,
GTSF1, TECRL, TMEM236, USP3, ZNF254, HSD17B2, RP1-274L7.4, LCOR, RP11-749H20.3, C6orf62, RPS2P45, LRRC49, LDHB, SPATA6L, TCF23, BCLAF1, LSM12, ADH4, HTN3, ZNF124, TECTB, PPP6R3, GOLGA2P11, NUSAP1, ZNF564,
FAM76A, AC144530.1, UGT2A1, ZC3H10, ZC3H11D, SUGT1, BNIP3P15, GMCL1, EYS, ZNF562, RP11-203I2.2, ZNF195, RP4-635A23.3, CKAP5, SEC14L6, CA5B, HMGB4, TRIM59, AC008072.1, AC005477.1, ANGPTL1, CHP1, CFTR, ZNF443, PPIP5K2,
FGD4, MORC4, APELA, DERL2, CTD-2062A1.2, ATP6V0D2, UGT1A1, LCLAT1, SYCP1, ZNF716, CLEC4E, INSL6, RIMKLB, ESR2, ADGRF1, CYP1A2, RSPRY1, RP11-157L3.11, SLC5A1, MIER1, SNX16, TMEM182, RP11-491H9.3, KPNA2, KRT18P1,
PSMB5, EFCAB3, ZNF876P, IQCF3, RP11-508N22.9, ZNF969P, DDAH1, TUBA1A, ZNF160, SACK1F, FCRL3, PUS7L, TMPRSS13, AASS, MCOLN3, STMN1, TOB1, SRGAP2C, REV3L, IAH1, MARCKS, PSG11, KCNA7, S100PBP, HRH4,
TIGD1, TOGARAM2, GGT6, FAM117B, KIR3DX1, SAR1B, AKR1B15, ARID2, RP11-484L7.2, MPHOSPH9, LBR, RP11-402K9.1, IKZF3, WTAP, CRACR2A, DCAF4L1, ADNP, CTD-2521M24.13, PCMTD2, CFAP69, RP11-568K15.1, PTPN7, NBEAL1, KLRB1, RHOJ,
FAM227A, IL12RB1, PSMA2, HSD17B7P2, FBXO48, HYAL4, ACKR2, WEE1, CASP2, PSMB1, ZNF619, FCAR, TRAPPC3L, C1orf56, ABCC9, SPDYE8, OR7D2, ACSM2B, NUP107, THOC2, SLC9A4, RGS13, BARD1, IGFL4, OR4A14P,
SALL3, RP11-368J21.3, POGLUT1, GCSAML, SLC35F1, ZBP1, SUCLG2P4, AF111168.1, RP11-379K17.5, C4BPB, KNL1, TCEANC, PGM3, AICDA, CLHC1, THUMPD1, NUDT19, RBM28, SULT1E1, ZNF621, PAPOLA, SIGLEC10, ZNF665, SRSF10, RP11-71C5.2,
RP11-460G11.2, RP11-453N18.1, ZPBP2, OTOA, HCAR1, FOXL2NB, MOB1A, RP11-307A17.2, RP11-753G20.2, TLK1, TOR1AIP2, CYB5R5, RP3-449O17.1, MTATP6P11, RP11-515E23.1, IDH1, ZNF471, LYL1, SLC15A1, CNOT9, TMC2, EFCAB6, RP11-231P20.2, PCDHGA8, NEMP1

Transcription factor: ZNF761 (zinc finger protein 761)
